Organism: Schizosaccharomyces pombe
Source: Gene Ontology annotations
Aspect: biological process
Evidence codes: IEA electronic annotation; IMP mutant phenotype

Genes annotated directly (2):
- pms1 (MutL family mismatch-repair protein Pms1): involved in, IMP PMID:9258673; IEA
- exo1 (exonuclease I Exo1): involved in, IMP PMID:7855597

GO term: meiotic mismatch repair
A system for the identification and correction of base-base mismatches, small insertion-deletion loops, and regions of heterology that are present in duplex DNA formed with strands from two recombining molecules. Correction of the mismatch can result in non-Mendelian segregation of alleles following meiosis.
Identifier: GO:0000710
Parent terms: is a mismatch repair; is a meiosis I cell cycle process
